Organism: Drosophila melanogaster
Source: FlyEnrichr library GO Biological Process 2018
Set type: genes annotated to a Gene Ontology biological process

Genes (14):
- Abi (Abelson interacting protein)
- Arpc2 (Actin-related protein 2/3 complex, subunit 2)
- Arpc4 (Actin-related protein 2/3 complex, subunit 4)
- Cdc42 (Cell division cycle 42)
- Cyfip (Cytoplasmic FMR1 interacting protein)
- Egfr (Epidermal growth factor receptor)
- Hem (HEM-protein)
- mtm (myotubularin)
- parvin (parvin)
- Pvf1 (PDGF- and VEGF-related factor 1)
- Pvr (PDGF- and VEGF-receptor related)
- SCAR (SCAR)
- shg (shotgun)
- vn (vein)

Gene set: cell projection assembly (GO:0030031)
